CAVIN3 (Homo sapiens): relations recorded in curated interaction databases

CAVIN3 interacts with AGPAT3 (BioGRID) [PMID 33961781]; ANLN (BioGRID) [PMID 31586073]; ATP6AP2 (IntAct/BioGRID) [PMID 26496610]; BRCA1 (BioGRID) [PMID 34142659]; CALU (BioGRID) [PMID 22939629]; CAV1 (IntAct/DIP) [PMID 19262564, 24013648]; CAV2 (DIP) [PMID 24013648]; CAV3 (IntAct) [PMID 19262564]; CAVIN1 (IntAct/DIP/BioGRID) [PMID 24013648, 31332168, 32296183, 33961781]; CAVIN2 (IntAct/DIP) [PMID 19262564, 24013648]; CCT2 (BioGRID) [PMID 22939629]; CDH2 (BioGRID) [PMID 22939629]; CEP70 (IntAct/BioGRID) [PMID 32296183]; CEP76 (IntAct/BioGRID) [PMID 32296183]; CFAP97 (IntAct/BioGRID) [PMID 26496610]; CFTR (IntAct) [PMID 31324722]; CKAP5 (IntAct/BioGRID) [PMID 26496610]; EFTUD2 (BioGRID) [PMID 28515276]; ENG (IntAct/BioGRID) [PMID 31540324]; EPS15L1 (IntAct) [PMID 19262564]; FBXW7 (BioGRID) [PMID 33658012]; FGFR1OP2 (IntAct/BioGRID) [PMID 26496610]; GOLGA6L9 (IntAct/BioGRID) [PMID 32296183]; GOLT1B (IntAct/BioGRID) [PMID 26496610]; GPRASP2 (IntAct/BioGRID) [PMID 32296183].
CAVIN3 interacts with H2AX (BioGRID) [PMID 31332168]; ILF2 (BioGRID) [PMID 22939629]; ILF3 (BioGRID) [PMID 22939629]; KIF14 (BioGRID) [PMID 31586073]; KIF20A (BioGRID) [PMID 31586073]; MAGEA11 (IntAct/BioGRID) [PMID 32296183]; MATR3 (BioGRID) [PMID 22939629]; MMGT1 (IntAct/BioGRID) [PMID 26496610]; MRFAP1 (IntAct/BioGRID) [PMID 32296183, 33961781]; MRFAP1L1 (IntAct/BioGRID) [PMID 25416956, 32296183, 33961781]; MRPL23 (BioGRID) [PMID 22939629]; MRPL49 (BioGRID) [PMID 22939629]; MTHFD1 (BioGRID) [PMID 22939629]; MYC (IntAct/BioGRID) [PMID 21150319]; NENF (BioGRID) [PMID 22939629]; NUP62 (IntAct/BioGRID) [PMID 32296183]; PC (BioGRID) [PMID 22939629]; PPP1CA (BioGRID) [PMID 31332168]; PRC1 (BioGRID) [PMID 31586073]; PRKD1 (IntAct/BioGRID) [PMID 31980649]; PTBP3 (BioGRID) [PMID 22939629]; RAB5C (IntAct/BioGRID) [PMID 26496610]; RAB7A (IntAct/BioGRID) [PMID 26496610]; REEP1 (BioGRID) [PMID 33961781]; RHOB (BioGRID) [PMID 31871319].
CAVIN3 interacts with RPL21 (BioGRID) [PMID 22939629]; RPS16 (BioGRID) [PMID 22939629]; RPS26 (BioGRID) [PMID 22939629]; RPS3A (BioGRID) [PMID 22939629]; SARS2 (BioGRID) [PMID 22939629]; SFXN1 (BioGRID) [PMID 22939629]; SNAP29 (BioGRID) [PMID 33961781]; SPTAN1 (BioGRID) [PMID 22939629]; SPTBN1 (BioGRID) [PMID 22939629]; SSR4 (BioGRID) [PMID 22939629]; STBD1 (BioGRID) [PMID 33961781]; SUN2 (BioGRID) [PMID 33961781]; TFIP11 (IntAct/BioGRID) [PMID 32296183]; TIMM8A (IntAct/BioGRID) [PMID 32296183]; TMEM147 (BioGRID) [PMID 33961781]; TMEM184A (BioGRID) [PMID 33961781]; TMEM43 (BioGRID) [PMID 33961781]; TMEM63B (IntAct/BioGRID) [PMID 26496610]; TMPO (IntAct/BioGRID) [PMID 26496610]; TPM3 (IntAct/BioGRID) [PMID 32296183, 33961781]; TPM4 (BioGRID) [PMID 22939629]; TUFM (BioGRID) [PMID 22939629]; UBC (BioGRID) [PMID 28190767]; VAPA (IntAct/BioGRID) [PMID 26496610]; XPO1 (BioGRID) [PMID 26673895].
CAVIN3 interacts with YIPF5 (IntAct/BioGRID) [PMID 26496610]; ZNF585A (BioGRID) [PMID 26496610].